GO term: dystroglycan binding
Species: Homo sapiens
Database: Gene Ontology annotations
Description: Binding to dystroglycan, a glycoprotein found in non-muscle tissues as well as in muscle tissues, often in association with dystrophin. The native dystroglycan cleaved into two non-covalently associated subunits, alpha (N-terminal) and beta (C-terminal).
Identifier: GO:0002162
Parent terms: is a protein binding
Aspect: molecular function
Evidence codes: IDA direct assay; IEA electronic annotation; IPI physical interaction; ISS sequence or structural similarity

Genes annotated directly (12):
- AGR2 (anterior gradient 2, protein disulphide isomerase family member): enables, IDA PMID:12592373; IEA
- AGR3 (anterior gradient 3, protein disulphide isomerase family member): enables, IDA PMID:12592373; IEA
- AGRN (agrin): enables, ISS
- CLASP1 (cytoplasmic linker associated protein 1): enables, IPI with DAG1 PMID:23940118; IEA
- CLASP2 (cytoplasmic linker associated protein 2): enables, IPI with DAG1 PMID:23940118; IEA
- DAG1 (dystroglycan 1): enables, IEA
- DMD (dystrophin): enables, IPI with DAG1 PMID:7592992; IPI with UniProtKB:Q28685 PMID:7592992
- LARGE2 (LARGE xylosyl- and glucuronyltransferase 2): enables, IEA
- MAP2 (microtubule associated protein 2): enables, IPI with DAG1 PMID:18341635
- PLEC (plectin): enables, IEA
- SNTA1 (syntrophin alpha 1): enables, ISS
- VCL (vinculin): enables, IPI with DAG1 PMID:18341635
